positive regulation of thyroid hormone receptor signaling pathway
Homo sapiens, Gene Ontology annotations

Any process that increases the frequency, rate or extent of thyroid hormone mediated signaling pathway.

Identifier: GO:0002157
Synonyms: positive regulation of thyroid hormone mediated signaling pathway; positive regulation of thyroid hormone mediated signalling pathway
Parent terms: is a regulation of thyroid hormone receptor signaling pathway; is a positive regulation of intracellular signal transduction
Regulates: positively regulates thyroid hormone receptor signaling pathway
Aspect: biological process
Evidence codes: IDA direct assay; IEA electronic annotation

Genes annotated directly (3):
- THRB (thyroid hormone receptor beta): involved in, IDA PMID:26289479; IEA
- RXRA (retinoid X receptor alpha): involved in, IDA PMID:1310350; IDA PMID:26289479; IEA
- THRA (thyroid hormone receptor alpha): involved in, IDA PMID:1310350; IEA

Complexes and other annotated entities (2):
- RXRalpha-TRalpha nuclear hormone receptor complex: involved in, IDA PMID:1310350
- RXRalpha-TRbeta nuclear hormone receptor complex: involved in, IDA PMID:26289479
